Organism: Sus scrofa
Source: Gene Ontology annotations
Aspect: biological process
Evidence codes: IBA biological aspect of ancestor; IEA electronic annotation; ISS sequence or structural similarity

Genes annotated directly (3):
- NFIL3 (nuclear factor, interleukin 3 regulated): involved in, IEA; IBA
- BMAL1 (basic helix-loop-helix ARNT like 1): involved in, IBA; IEA
- RBM4B (RNA binding motif protein 4B): involved in, ISS; IBA

Genes annotated directly: involved in, IBA (4):
- LOC100518330 (serotonin N-acetyltransferase)
- NFILZ (NFIL3 like basic leucine zipper)
- PROKR1 (prokineticin receptor 1)
- PROKR2 (prokineticin receptor 2)

Genes annotated directly: involved in, IEA (31):
ASS1 ATF4 ATF5 BHLHE40 BHLHE41 CREB1 EP300 HTR7 ID1 ID2 ID3 KLF9 LGR4 MTTP NCOA2 NGF NGFR NOCT NOS2 NR0B2 NRIP1 NTRK1 NTRK2 NTRK3 PER1
PROX1 SCN10A SCN11A SREBF1 THRAP3 TIMELESS

Further genes annotated to more specific terms (38):
BMAL2, BTBD9, CARTPT, CIART, CLOCK, CRY1, CRY2, EGR1, GPR157, GPR176, HCRTR2, HDAC3, HNRNPD, KCND2, KMT2A, LOC102165761, MAGED1, MC3R, MYBBP1A, MYCBP2, NAMPT, NPAS2, NR1D1, NR1D2, OGT,
PER2, PER3, PLN, PML, PPARA, PPARGC1A, PPP1CB, PPP1CC, RAI1, RELB, TNFRSF11A, TP53, USP2

GO term: circadian rhythm
Any biological process in an organism that recurs with a regularity of approximately 24 hours.
Identifier: GO:0007623
Synonyms: circadian process
Parent terms: is a rhythmic process
Child terms with annotated genes: circadian regulation of gene expression (40); circadian behavior (14); circadian temperature homeostasis (3); circadian regulation of translation (1)
